hydrolase activity, acting on carbon-nitrogen (but not peptide) bonds, in linear amidines
Candida tropicalis MYA-3404, Gene Ontology annotations

Catalysis of the hydrolysis of any non-peptide carbon-nitrogen bond in a linear amidine, a compound of the form R-C(=NH)-NH2.

Identifier: GO:0016813
Parent terms: is a hydrolase activity, acting on carbon-nitrogen (but not peptide) bonds
Child terms with annotated genes: allantoicase activity (1); arginase activity (1); agmatinase activity (1); guanidinobutyrase activity (1)
Aspect: molecular function
Evidence codes: IEA electronic annotation

Genes annotated directly: enables, IEA (5):
CAR1, CTRG_02328, CTRG_02326, CTRG_02870, CTRG_01990

Further genes annotated to more specific terms (1):
CTRG_01131
